Organism: Drosophila melanogaster
Source: Gene Ontology annotations
Aspect: biological process
Evidence codes: IMP mutant phenotype

Genes annotated directly (1):
- mTerf3: involved in, IMP PMID:19366610; IMP PMID:23300484

GO term: negative regulation of mitochondrial transcription
Any process that stops, prevents, or reduces the frequency, rate or extent of transcription occurring in the mitochondrion.
Identifier: GO:0170070
Parent terms: is a negative regulation of DNA-templated transcription; is a regulation of mitochondrial transcription
Regulates: negatively regulates mitochondrial transcription
